Organism: Mus musculus
Source: TransmiR v3, ChIP-seq

Level 1: binding at a predicted promoter (21):
mmu-mir-1191a, mmu-mir-15a, mmu-mir-101c, mmu-mir-12202, mmu-mir-16-1, mmu-mir-702, mmu-mir-12185, mmu-mir-3057, mmu-mir-12201, mmu-mir-6896, mmu-mir-212, mmu-mir-497b, mmu-mir-5627, mmu-mir-132, mmu-mir-1970b, mmu-mir-219a-1, mmu-mir-5620, mmu-mir-12191, mmu-mir-5106, mmu-mir-3089, mmu-mir-1192

Level 2: binding at a promoter supported by high-throughput data (68):
- mmu-mir-3572
- mmu-mir-219c
- mmu-mir-30c-1
- mmu-mir-6977
- mmu-mir-5133
- mmu-let-7d
- mmu-mir-6967-2
- mmu-let-7g
- mmu-mir-3069
- mmu-mir-1982
- mmu-mir-8101
- mmu-mir-1938
- mmu-mir-6928
- mmu-mir-6971
- mmu-mir-7033
- mmu-mir-1943
- mmu-mir-3061
- mmu-mir-7075
- mmu-mir-719
- mmu-mir-709
- mmu-mir-6541
- mmu-mir-6967-1
- mmu-mir-877
- mmu-mir-598
- mmu-mir-491
- mmu-mir-33
- mmu-mir-30d
- mmu-mir-5116
- mmu-mir-3084-1
- mmu-mir-6970
- mmu-mir-7079
- mmu-mir-677
- mmu-mir-7087
- mmu-mir-6951
- mmu-mir-8106
- mmu-let-7f-1
- mmu-let-7a-1
- mmu-mir-28a
- mmu-mir-7219
- mmu-mir-449a
- mmu-mir-1929
- mmu-mir-6407
- mmu-mir-30a
- mmu-mir-7652
- mmu-mir-7674
- mmu-mir-7052
- mmu-mir-30e
- mmu-mir-664
- mmu-mir-8098
- mmu-mir-6986
- mmu-mir-30c-2
- mmu-mir-1930
- mmu-mir-449b
- mmu-mir-5617
- mmu-mir-3112
- mmu-mir-3064
- mmu-mir-6899
- mmu-mir-7670
- mmu-mir-7000
- mmu-mir-761
- mmu-mir-6371
- mmu-mir-6900
- mmu-mir-124-3
- mmu-mir-101b
- mmu-mir-148b
- mmu-mir-6907
- mmu-mir-449c
- mmu-mir-6392

Transcription factor: Atf5 (activating transcription factor 5)
